Gene list: PMC10245467-mmc3.pdf-35-ELK1 ELK1
Species: Homo sapiens
Database: Enrichr library Rummagene transcription factors
Study: PMC10245467
Set type: gene sets mined from supplementary tables of open-access papers
Resource: https://rummagene.com/

Genes (49):
ACOT1 ACOT2 ARHGAP15 B4GALT1 BMP5 BTG2 CCDC154 CCDC69 CCDC93 CHIA COQ4 COX15 DCDC2 DCTD ECI2 FADS1 FGR FXYD1 GAS1 GDF2 GPATCH2L HMBOX1 INAFM1 ITM2A JRK
KLHDC3 LRRC36 MAL MALSU1 MAMSTR MRPL33 NECAP2 NPTXR PLEKHA8 PLEKHA8P1 PPT2 PRR15L PTGER4 RAB11B RBP2 SCRN2 SKIL SNRNP35 STAU1 TBC1D13 TMPRSS6 VPS13A WRAP53 ZNF569
